Organism: Canis lupus familiaris
Source: Gene Ontology annotations
Aspect: biological process
Evidence codes: IBA biological aspect of ancestor; IEA electronic annotation

Genes annotated directly (4):
- SLC51B (SLC51 subunit beta): involved in, IBA; IEA
- NHERF1 (NHERF family PDZ scaffold protein 1): involved in, IEA
- ABCB4 (ATP binding cassette subfamily B member 4): involved in, IEA
- SLC51A (solute carrier family 51 member A): involved in, IEA

GO term: bile acid secretion
The regulated release of bile acid, composed of any of a group of steroid carboxylic acids occurring in bile, by a cell or a tissue.
Identifier: GO:0032782
Parent terms: is a monocarboxylic acid transport; is a acid secretion
